Organism: Mus musculus
Source: Alliance of Genome Resources curated wild-type expression
Aspect: anatomical structure

Genes expressed here (1):
- Pcdh10 (protocadherin 10): (TS28, knock-in reporter) PMID:28542916; (TS28, knock-in reporter) PMID:31891184

Structure: copula pyramidis
Identifier: EMAPA:37400
Parent terms: part of cerebellar hemisphere
